# Hyperparathyroidism 1

Organism: Rattus norvegicus
Source: Rat Genome Database disease ontology annotations
Evidence codes: ISO sequence orthology

Genes annotated directly (2):
- Men1 (menin 1): ISO from CTD; ISO from ClinVar PMID:15254225
- Cdc73 (cell division cycle 73): ISO from CTD; ISO from OMIM; ISO from ClinVar PMID:12434154

Identifier: DOID:9006675
Synonyms: familial parathyroid adenoma; HRPT1
Parent terms: is a Familial Isolated Hyperparathyroidism
